Organism: Schizosaccharomyces pombe
Source: PomBase single-locus phenotype annotations

Genes whose perturbation gives this phenotype (2):
- qtr1 (queuine tRNA-ribosyltransferase): qtr1delta (deletion, Other) PMID:26424849
- pmt1 (DNA methyltransferase): pmt1-C81A (amino_acid_mutation, Not assayed or wild type, gel electrophoresis) PMID:23074192

Phenotype: abolished tRNA-Asp C38 methylation
A cellular process phenotype observed in the vegetative growth phase of the life cycle in which the posttranscriptional addition of methyl groups to the C38 residue in a tRNA-Asp molecule is abolished.
Identifier: FYPO:0001768
Synonyms: abolished tRNA-Asp C38 methylation during vegetative growth; abolished tRNA-Asp methylation on C38; tRNA-Asp C38 methylation abolished
Parent terms: is a abnormal tRNA methylation; is a abolished tRNA modification
